# Solute carrier family 10 (SLC10)

Organism: Homo sapiens
Source: HGNC gene groups

References: PMID:23506869.

Members (7):
- SLC10A1 (solute carrier family 10 member 1)
- SLC10A2 (solute carrier family 10 member 2)
- SLC10A3 (solute carrier family 10 member 3)
- SLC10A4 (solute carrier family 10 member 4)
- SLC10A5 (solute carrier family 10 member 5)
- SLC10A6 (solute carrier family 10 member 6)
- SLC10A7 (solute carrier family 10 member 7)

Identifier: HGNC group 2163
Parent terms: subgroup of Solute carrier families (SLC)
